Organism: Homo sapiens
Source: Enrichr library DSigDB
Set type: genes related to a drug: targets, kinase assay hits, perturbation signatures and literature links
Resource: http://tanlab.ucdenver.edu/DSigDB/DSigDBv1.0/

Genes (13):
- ABCB1 (ATP binding cassette subfamily B member 1)
- CYP1A2 (cytochrome P450 family 1 subfamily A member 2)
- CYP2C19 (cytochrome P450 family 2 subfamily C member 19)
- CYP2C9 (cytochrome P450 family 2 subfamily C member 9)
- CYP2D6 (cytochrome P450 family 2 subfamily D member 6 (gene/pseudogene))
- CYP3A4 (cytochrome P450 family 3 subfamily A member 4)
- DRD3 (dopamine receptor D3)
- HPSE (heparanase)
- HTR4 (5-hydroxytryptamine receptor 4)
- KCNH2 (potassium voltage-gated channel subfamily H member 2)
- LYPLA2 (lysophospholipase 2)
- PREPL (prolyl endopeptidase like)
- UBE2N (ubiquitin conjugating enzyme E2 N)

Gene list: cisapride TTD 00007210
